Factor: CEBPB (CCAAT enhancer binding protein beta) (part 12 of 13)
Species: Homo sapiens
Database: GTRD 20.06
Method: at least one ChIP-seq meta-cluster of the factor in the promoter, -1000 to +100 bp from the transcription start site

Bound genes, continued:
RNU7-197P, RNU7-19P, RNU7-200P, RNU7-24P, RNU7-25P, RNU7-27P, RNU7-28P, RNU7-2P, RNU7-34P, RNU7-38P, RNU7-3P, RNU7-42P, RNU7-43P, RNU7-52P, RNU7-54P, RNU7-55P, RNU7-60P, RNU7-61P, RNU7-65P, RNU7-67P, RNU7-70P, RNU7-71P, RNU7-74P, RNU7-75P, RNU7-77P,
RNU7-79P, RNU7-87P, RNU7-90P, RNU7-93P, RNU7-95P, RNU7-97P, RNU7-99P, RNVU1-14, RNVU1-15, RNVU1-18, RNVU1-19, RNVU1-2, RNVU1-21, RNVU1-22, RNVU1-23, RNVU1-24, RNVU1-26, RNVU1-27, RNVU1-28, RNVU1-2A, RNVU1-3, RNVU1-31, RNVU1-4, RNVU1-6, RNVU1-7,
RNY1, RNY1P1, RNY1P10, RNY1P11, RNY1P13, RNY1P14, RNY1P16, RNY1P4, RNY1P8, RNY3, RNY3P11, RNY3P2, RNY3P3, RNY3P4, RNY3P7, RNY4, RNY4P10, RNY4P16, RNY4P17, RNY4P18, RNY4P19, RNY4P20, RNY4P28, RNY4P34, RNY4P36,
RO60, ROBO1, ROBO2, ROBO3, ROBO4, ROCK1, ROCK1P1, ROCK2, ROGDI, ROM1, ROMO1, ROPN1, ROPN1B, ROR1, ROR1-AS1, ROR2, RORA, RORA-AS1, RORC, ROS1, ROSSALIND, RP1, RP2, RP9, RP9P,
RPA1, RPA2, RPA3, RPAIN, RPAP1, RPAP2, RPAP3, RPEL1, RPEP2, RPF1, RPF2, RPGR, RPGRIP1, RPGRIP1L, RPH3A, RPH3AL, RPH3AL-AS1, RPIA, RPL10, RPL10A, RPL10AP11, RPL10AP2, RPL10AP4, RPL10AP6, RPL10P1,
RPL10P11, RPL10P18, RPL10P3, RPL10P5, RPL10P6, RPL10P7, RPL11, RPL11P2, RPL11P3, RPL12, RPL12P12, RPL12P20, RPL12P23, RPL12P24, RPL12P34, RPL12P39, RPL12P5, RPL12P7, RPL13, RPL13A, RPL13AP11, RPL13AP12, RPL13AP17, RPL13AP2, RPL13AP20,
RPL13AP21, RPL13AP27, RPL13AP3, RPL13AP5, RPL13P10, RPL13P11, RPL13P5, RPL14, RPL14P2, RPL14P4, RPL15, RPL15P11, RPL15P16, RPL15P18, RPL15P20, RPL15P4, RPL17, RPL17-C18orf32, RPL17P1, RPL17P11, RPL17P14, RPL17P19, RPL17P23, RPL17P24, RPL17P30,
RPL17P36, RPL17P37, RPL17P41, RPL17P50, RPL17P52, RPL17P6, RPL17P8, RPL17P9, RPL18, RPL18A, RPL18AP10, RPL18AP14, RPL18AP3, RPL18AP7, RPL18AP8, RPL18P1, RPL18P3, RPL19, RPL19P13, RPL19P14, RPL19P18, RPL19P2, RPL19P21, RPL19P7, RPL21,
RPL21P1, RPL21P100, RPL21P102, RPL21P109, RPL21P117, RPL21P12, RPL21P122, RPL21P126, RPL21P135, RPL21P16, RPL21P18, RPL21P19, RPL21P2, RPL21P24, RPL21P25, RPL21P26, RPL21P27, RPL21P31, RPL21P32, RPL21P39, RPL21P40, RPL21P42, RPL21P47, RPL21P50, RPL21P53,
RPL21P60, RPL21P62, RPL21P64, RPL21P65, RPL21P67, RPL21P7, RPL21P72, RPL21P76, RPL21P78, RPL21P80, RPL21P84, RPL21P87, RPL21P88, RPL21P91, RPL21P92, RPL21P93, RPL21P96, RPL21P97, RPL22, RPL22L1, RPL22P13, RPL22P16, RPL22P19, RPL22P3, RPL22P4,
RPL22P7, RPL23, RPL23A, RPL23AP11, RPL23AP16, RPL23AP18, RPL23AP22, RPL23AP29, RPL23AP3, RPL23AP41, RPL23AP48, RPL23AP5, RPL23AP51, RPL23AP52, RPL23AP56, RPL23AP57, RPL23AP6, RPL23AP61, RPL23AP65, RPL23AP66, RPL23AP7, RPL23AP72, RPL23AP76, RPL23AP77, RPL23AP79,
RPL23AP82, RPL23AP85, RPL23AP94, RPL23P3, RPL23P4, RPL23P6, RPL24, RPL24P7, RPL26, RPL26L1, RPL26L1-AS1, RPL26P10, RPL26P13, RPL26P16, RPL26P18, RPL26P19, RPL26P26, RPL26P28, RPL26P35, RPL26P4, RPL26P5, RPL26P6, RPL27, RPL27A, RPL27AP2,
RPL27AP4, RPL27AP5, RPL27AP6, RPL27AP8, RPL27P1, RPL27P11, RPL27P12, RPL27P4, RPL27P5, RPL27P9, RPL28, RPL28P2, RPL29, RPL29P2, RPL29P21, RPL29P29, RPL3, RPL30, RPL30P12, RPL31, RPL31P11, RPL31P13, RPL31P17, RPL31P21, RPL31P24,
RPL31P25, RPL31P27, RPL31P28, RPL31P29, RPL31P31, RPL31P33, RPL31P4, RPL31P41, RPL31P43, RPL31P44, RPL31P46, RPL31P48, RPL31P5, RPL31P53, RPL31P6, RPL31P61, RPL31P64, RPL31P7, RPL31P9, RPL32, RPL32P1, RPL32P23, RPL32P3, RPL32P30, RPL34,
RPL34-DT, RPL34P10, RPL34P16, RPL34P18, RPL34P22, RPL34P23, RPL34P27, RPL34P28, RPL34P30, RPL34P5, RPL34P6, RPL35, RPL35A, RPL35AP, RPL35AP12, RPL35AP15, RPL35AP17, RPL35AP22, RPL35AP3, RPL35AP30, RPL35AP4, RPL35AP6, RPL35P5, RPL36, RPL36A,
RPL36A-HNRNPH2, RPL36AL, RPL36AP17, RPL36AP21, RPL36AP27, RPL36AP29, RPL36AP35, RPL36AP49, RPL36AP51, RPL36AP52, RPL36P1, RPL36P10, RPL36P11, RPL36P19, RPL36P20, RPL36P6, RPL37, RPL37A, RPL37A-DT, RPL37AP2, RPL37AP3, RPL37AP9, RPL37P1, RPL37P10, RPL37P13,
RPL37P14, RPL37P19, RPL37P20, RPL37P25, RPL37P5, RPL37P6, RPL37P9, RPL38, RPL39, RPL39L, RPL3P4, RPL3P8, RPL3P9, RPL4, RPL41, RPL41P2, RPL4P1, RPL4P5, RPL4P6, RPL5, RPL5P11, RPL5P13, RPL5P17, RPL5P18, RPL5P31,
RPL5P32, RPL5P33, RPL5P7, RPL5P9, RPL6, RPL6P12, RPL6P15, RPL6P16, RPL6P18, RPL6P19, RPL6P2, RPL6P20, RPL6P22, RPL6P23, RPL6P25, RPL6P27, RPL6P5, RPL7, RPL7A, RPL7AP10, RPL7AP13, RPL7AP15, RPL7AP16, RPL7AP20, RPL7AP24,
RPL7AP26, RPL7AP27, RPL7AP28, RPL7AP29, RPL7AP31, RPL7AP37, RPL7AP4, RPL7AP40, RPL7AP44, RPL7AP5, RPL7AP51, RPL7AP54, RPL7AP58, RPL7AP6, RPL7AP65, RPL7AP66, RPL7AP67, RPL7AP69, RPL7AP74, RPL7AP78, RPL7AP79, RPL7AP80, RPL7AP82, RPL7AP9, RPL7L1,
RPL7L1P1, RPL7L1P10, RPL7L1P16, RPL7L1P21, RPL7L1P8, RPL7L1P9, RPL7P1, RPL7P11, RPL7P13, RPL7P16, RPL7P17, RPL7P19, RPL7P23, RPL7P25, RPL7P30, RPL7P33, RPL7P36, RPL7P44, RPL7P6, RPL7P60, RPL7P61, RPL7P7, RPL8, RPL8P2, RPL8P4,
RPL8P5, RPL9, RPL9P10, RPL9P12, RPL9P14, RPL9P16, RPL9P18, RPL9P20, RPL9P24, RPL9P25, RPL9P26, RPL9P27, RPL9P28, RPL9P3, RPL9P30, RPLP0, RPLP0P10, RPLP0P12, RPLP0P2, RPLP0P3, RPLP0P5, RPLP0P6, RPLP1, RPLP1P10, RPLP1P9,
RPLP2, RPLP2P4, RPN1, RPN2, RPP14, RPP25L, RPP30, RPP38, RPP38-DT, RPP40, RPPH1, RPRD1A, RPRD1B, RPRD2, RPRM, RPS10, RPS10-NUDT3, RPS10P12, RPS10P13, RPS10P14, RPS10P2, RPS10P20, RPS10P21, RPS10P22, RPS10P3,
RPS10P6, RPS11, RPS11P1, RPS11P4, RPS12, RPS12P15, RPS12P24, RPS12P5, RPS12P7, RPS12P9, RPS13, RPS13P1, RPS13P6, RPS13P8, RPS14, RPS15, RPS15A, RPS15AP1, RPS15AP13, RPS15AP14, RPS15AP16, RPS15AP18, RPS15AP21, RPS15AP23, RPS15AP25,
RPS15AP26, RPS15AP27, RPS15AP29, RPS15AP3, RPS15AP30, RPS15AP31, RPS15AP32, RPS15AP39, RPS15AP4, RPS15AP7, RPS15P1, RPS15P2, RPS15P6, RPS15P7, RPS16, RPS16P2, RPS16P6, RPS16P8, RPS17, RPS17P1, RPS17P10, RPS17P11, RPS17P15, RPS17P2, RPS17P3,
RPS17P6, RPS18, RPS18P1, RPS18P11, RPS18P12, RPS18P14, RPS18P4, RPS18P7, RPS19, RPS19BP1, RPS19P5, RPS19P6, RPS2, RPS20, RPS20P23, RPS20P25, RPS20P28, RPS20P29, RPS20P31, RPS20P33, RPS20P9, RPS21, RPS21-DT, RPS21P5, RPS23,
RPS23P1, RPS23P10, RPS23P3, RPS23P5, RPS23P8, RPS23P9, RPS24, RPS24P12, RPS24P5, RPS24P6, RPS25, RPS25P10, RPS25P7, RPS26, RPS26P24, RPS27, RPS27A, RPS27AP1, RPS27AP11, RPS27AP14, RPS27AP19, RPS27AP2, RPS27AP4, RPS27AP6, RPS27AP8,
RPS27L, RPS27P1, RPS27P22, RPS27P26, RPS27P27, RPS27P28, RPS28, RPS28P5, RPS29, RPS29P14, RPS29P19, RPS29P23, RPS2P1, RPS2P10, RPS2P14, RPS2P21, RPS2P23, RPS2P30, RPS2P32, RPS2P34, RPS2P36, RPS2P37, RPS2P39, RPS2P46, RPS2P5,
RPS2P55, RPS2P6, RPS2P8, RPS3, RPS3A, RPS3AP1, RPS3AP10, RPS3AP18, RPS3AP20, RPS3AP21, RPS3AP23, RPS3AP24, RPS3AP28, RPS3AP3, RPS3AP4, RPS3AP42, RPS3AP44, RPS3AP54, RPS3AP55, RPS3AP7, RPS3P7, RPS4X, RPS4XP1, RPS4XP10, RPS4XP11,
RPS4XP12, RPS4XP13, RPS4XP16, RPS4XP18, RPS4XP22, RPS4XP4, RPS4XP5, RPS4XP7, RPS4Y1, RPS5, RPS5P2, RPS5P4, RPS5P5, RPS6, RPS6KA1, RPS6KA2, RPS6KA2-IT1, RPS6KA3, RPS6KA4, RPS6KA5, RPS6KB1, RPS6KB2, RPS6KC1, RPS6KL1, RPS6P14,
RPS6P15, RPS6P16, RPS6P17, RPS6P24, RPS6P8, RPS6P9, RPS7, RPS7P1, RPS7P4, RPS7P6, RPS7P8, RPS8, RPS8P8, RPS9, RPS9P3, RPSA, RPSAP10, RPSAP12, RPSAP13, RPSAP15, RPSAP16, RPSAP18, RPSAP19, RPSAP21, RPSAP27,
RPSAP28, RPSAP31, RPSAP33, RPSAP35, RPSAP36, RPSAP39, RPSAP4, RPSAP40, RPSAP42, RPSAP43, RPSAP45, RPSAP46, RPSAP48, RPSAP49, RPSAP51, RPSAP52, RPSAP53, RPSAP55, RPSAP57, RPSAP58, RPSAP6, RPSAP60, RPSAP65, RPSAP70, RPSAP72,
RPSAP74, RPSAP8, RPTOR, RPUSD2, RPUSD3, RPUSD4, RRAD, RRAGA, RRAGAP1, RRAGB, RRAGC, RRAGC-DT, RRAS, RRAS2, RRBP1, RRBP1P1, RREB1, RRM1, RRM2, RRM2B, RRM2P2, RRN3, RRN3P1, RRN3P4, RRP1,
RRP12, RRP15, RRP1B, RRP36, RRP7A, RRP7BP, RRP8, RRP9, RRS1, RRS1-DT, RS1, RSAD1, RSAD2, RSBN1, RSBN1L, RSF1, RSKR, RSL1D1, RSL24D1, RSL24D1P3, RSPH1, RSPH1-DT, RSPH14, RSPH3, RSPO1,
RSPO2, RSPO3, RSPRY1, RSRC1, RSRC2, RSRP1, RSU1, RTBDN, RTBDN-AS1, RTCA, RTCB, RTEL1, RTEL1-TNFRSF6B, RTF1, RTF2, RTKN, RTL10, RTL3, RTL5, RTL8A, RTL8C, RTN1, RTN2, RTN3, RTN4,
RTN4IP1, RTN4IP1P1, RTN4R, RTP1, RTP2, RTP3, RTRAF, RTTN, RUBCN, RUBCNL, RUFY1, RUFY2, RUFY3, RUFY4, RUMY1, RUMY2, RUNDC1, RUNDC3A, RUNDC3B, RUNX1T1, RUNX2, RUNX3, RUSC1, RUSC1-AS1, RUSC2,
RUSF1, RUSF1-DT, RUVBL1, RUVBL1-AS1, RUVBL2, RWDD1, RWDD2A, RWDD2B, RWDD3, RWDD3-DT, RWDD4, RXFP1, RXFP3, RXFP4, RXRA, RXRB, RXYLT1, RYK, RYR1, RYR2, RYR3, S100A1, S100A10, S100A11, S100A12,
S100A13, S100A14, S100A16, S100A2, S100A3, S100A4, S100A6, S100A8, S100A9, S100B, S100G, S100P, S100PBP, S100Z, S1PR1, S1PR2, S1PR5, SAA1, SAA2, SAA2-SAA4, SAA4, SAAL1, SAC3D1, SACK1A, SACK1A-AS1,
SACK1B, SACK1C, SACK1D, SACK1E, SACK1F, SACK1G, SACK1H, SACM1L, SACS, SAE1, SAFB, SAFB2, SAG, SAILR, SALL2, SALL3, SALL4, SALL4P1, SALL4P3, SALL4P4, SAMD10, SAMD11, SAMD12, SAMD13, SAMD14,
SAMD15, SAMD3, SAMD4A, SAMD4B, SAMD7, SAMD9, SAMD9L, SAMM50, SAMM50P1, SAMSN1, SAMSN1-AS1, SAMTOR, SANBR, SAP130, SAP18, SAP18P1, SAP18P3, SAP30, SAP30-DT, SAP30BP, SAP30BP-AS1, SAR1A, SAR1B, SARAF, SARDH,
SARM1, SARNP, SARS1, SARS2, SART1, SART3, SASH1, SASH3, SASS6, SAT1, SAT1-DT, SAT2, SATB1, SATB2, SAV1, SAXO1, SAXO2, SAXO3, SAXO4, SAXO5, SAXO6, SAYSD1, SBDS, SBDSP1, SBF1,
SBF2, SBF2-AS1, SBK1, SBNO1, SBNO1-AS1, SBNO2, SBSN, SBSPON, SC5D, SCAANT1, SCAF1, SCAF11, SCAF4, SCAF8, SCAI, SCAMP1, SCAMP1-AS1, SCAMP2, SCAMP3, SCAMP4, SCAMP5, SCAND1, SCAND3, SCAND3-AS1, SCAP,
SCAPER, SCARA3, SCARA5, SCARB1, SCARB2, SCARF2, SCARNA1, SCARNA13, SCARNA16, SCARNA17, SCARNA18B, SCARNA2, SCARNA20, SCARNA5, SCARNA7, SCARNA8, SCART1, SCAT1, SCAT2, SCAT8, SCD, SCEL, SCEL-AS1, SCFD1, SCFD2,
SCG2, SCG3, SCG5, SCGB1D5P, SCGB2A1, SCGB2B2, SCGB3A2, SCHIP1, SCIMP, SCIN, SCIRT, SCLT1, SCLY, SCMH1, SCML1, SCML2, SCML4, SCN11A, SCN1A, SCN2A, SCN3A, SCN4A, SCN4B, SCN5A, SCN7A,
SCN8A, SCN9A, SCNN1A, SCNN1B, SCNN1D, SCNN1G, SCO1, SCO2, SCOC, SCP2, SCP2D1, SCPEP1, SCPPPQ1, SCRG1, SCRIB, SCRN1, SCRN3, SCRT2, SCTR, SCTR-AS1, SCUBE1, SCUBE1-AS1, SCUBE2, SCYL1, SCYL2,
SCYL3, SDAD1, SDAD1P1, SDC1, SDC2, SDC4, SDCBP, SDCBP2, SDCBP2-AS1, SDCBPP3, SDCCAG8, SDE2, SDF2, SDF2L1, SDF4, SDHA, SDHAF1, SDHAF2, SDHAF3, SDHAF4, SDHAP1, SDHAP2, SDHAP3, SDHAP4, SDHB,
SDHC, SDHD, SDK1, SDK1-AS1, SDK2, SDK2-AS1, SDR16C5, SDR16C6P, SDR39U1, SDR9C7, SDS, SDSL, SEC11A, SEC11C, SEC13, SEC14L1, SEC14L2, SEC14L4, SEC14L6, SEC16A, SEC1P, SEC22A, SEC22B, SEC22C, SEC23A,
SEC23A-AS1, SEC23B, SEC23IP, SEC24A, SEC24AP1, SEC24B, SEC24B-AS1, SEC24C, SEC24D, SEC31A, SEC31B, SEC61A1, SEC61A2, SEC61B, SEC61G, SEC61G-DT, SEC62, SEC63, SEC63P1, SECISBP2, SECISBP2L, SECTM1, SEH1L, SEL1L, SEL1L2,
SEL1L3, SELE, SELENBP1, SELENOF, SELENOH, SELENOI, SELENOK, SELENOM, SELENON, SELENOOLP, SELENOP, SELENOS, SELENOT, SELENOTP2, SELENOW, SELL, SELP, SELPLG, SEM1, SEMA3A, SEMA3B, SEMA3C, SEMA3D, SEMA3E, SEMA3F,
SEMA3G, SEMA4A, SEMA4B, SEMA4C, SEMA4D, SEMA4F, SEMA4G, SEMA5A, SEMA5B, SEMA6A, SEMA6A-AS1, SEMA6B, SEMA6C, SEMA6D, SEMA6D-AS2, SEMA7A, SEMG1, SENCR, SENP1, SENP2, SENP3, SENP5, SENP6, SENP7, SENP8,
SEPHS1, SEPHS2, SEPSECS, SEPTIN1, SEPTIN10, SEPTIN11, SEPTIN12, SEPTIN14, SEPTIN2, SEPTIN3, SEPTIN4, SEPTIN4-AS1, SEPTIN5, SEPTIN6, SEPTIN7, SEPTIN7-DT, SEPTIN7P1, SEPTIN7P13, SEPTIN7P15, SEPTIN7P2, SEPTIN7P6, SEPTIN7P9, SEPTIN8, SEPTIN9, SEPTIN9-DT,
SERAC1, SERBP1, SERF1AP1, SERF2, SERGEF, SERHL2, SERINC1, SERINC2, SERINC3, SERINC4, SERINC5, SERP1, SERP2, SERPINA1, SERPINA10, SERPINA11, SERPINA2, SERPINA3, SERPINA5, SERPINA6, SERPINA7, SERPINA7P1, SERPINA9, SERPINB1, SERPINB10,
SERPINB11, SERPINB2, SERPINB3, SERPINB4, SERPINB5, SERPINB6, SERPINB7, SERPINB8, SERPINB9, SERPINC1, SERPIND1, SERPINE1, SERPINE2, SERPINE3, SERPINF1, SERPINF2, SERPING1, SERPINH1, SERPINI1, SERPINI2, SERTAD1, SERTAD2, SERTAD3, SERTAD3-AS1, SERTAD4,
SERTM1, SESN1, SESN2, SESN3, SESTD1, SET, SETBP1, SETBP1-DT, SETD1A, SETD1B, SETD2, SETD3, SETD4, SETD5, SETD6, SETD9, SETDB1, SETDB2, SETMAR, SETP11, SETX, SEZ6, SEZ6L, SEZ6L2, SF1,
SF3A1, SF3A2, SF3A3, SF3B1, SF3B2, SF3B3, SF3B4, SF3B5, SF3B6, SFI1, SFMBT1, SFMBT2, SFN, SFPQ, SFR1, SFRP4, SFRP5, SFSWAP, SFT2D1, SFT2D2, SFT2D3, SFTA1P, SFTA2, SFTA3, SFTPB,
SFTPC, SFTPD, SFXN1, SFXN2, SFXN3, SFXN4, SFXN5, SGCA, SGCD, SGCE, SGCG, SGCZ, SGF29, SGIP1, SGK1, SGK2, SGK3, SGMS1, SGMS2, SGO1, SGO1P1, SGO2, SGPL1, SGPP1, SGPP2,
SGSH, SGSM1, SGSM2, SGTA, SGTB, SH2B1, SH2B2, SH2B3, SH2D1A, SH2D2A, SH2D3A, SH2D3C, SH2D4A, SH2D5, SH2D6, SH2D7, SH3BGR, SH3BGRL, SH3BGRL2, SH3BGRL3, SH3BP1, SH3BP2, SH3BP4, SH3BP5, SH3BP5L,
SH3D19, SH3GL1, SH3GL1P1, SH3GL2, SH3GL3, SH3GLB1, SH3GLB2, SH3KBP1, SH3PXD2A, SH3PXD2A-AS1, SH3PXD2B, SH3RF1, SH3RF2, SH3TC1, SH3TC2, SH3TC2-DT, SH3YL1, SHANK1, SHANK2, SHARPIN, SHBG, SHC1, SHC2, SHC3, SHC4,
SHCBP1, SHCBP1L, SHD, SHE, SHF, SHFL, SHH, SHISA5, SHISA7, SHISA9, SHKBP1, SHLD1, SHLD2, SHLD3, SHMT1, SHMT2, SHOC1, SHOC2, SHOX2, SHPK, SHPRH, SHQ1, SHROOM1, SHROOM2, SHROOM3,
SHROOM4, SHTN1, SI, SIAE, SIAH1, SIAH2, SIAH3, SIDT1, SIDT2, SIGIRR, SIGLEC11, SIGLEC12, SIGLEC15, SIGLEC16, SIGLEC17P, SIGLEC6, SIGLEC7, SIGLEC8, SIGLEC9, SIGLECL1, SIGMAR1, SIK2, SIK3, SIKE1, SIL1,
SIM1, SIM2, SIN3A, SIN3B, SINHCAF, SIPA1L1, SIPA1L1-AS1, SIPA1L2, SIPA1L3, SIRAL1, SIRAL2, SIRLNT, SIRPA, SIRPB1, SIRPB2, SIRPB3P, SIRPD, SIRPG, SIRT1, SIRT2, SIRT3, SIRT4, SIRT5, SIRT6, SIRT7,
SIVA1, SIX1, SIX2, SIX4, SIX5, SKA1, SKA2, SKA3, SKAP1, SKAP1-AS2, SKAP2, SKI, SKIC2, SKIC3, SKIC8, SKIDA1, SKIL, SKOR1, SKOR1-AS1, SKP1, SKP1P5, SKP2, SLA, SLAIN1, SLAIN2,
SLAMF1, SLAMF7, SLAMF8, SLAMF9, SLBP, SLC10A1, SLC10A3, SLC10A5, SLC10A5P1, SLC10A6, SLC10A7, SLC11A1, SLC11A2, SLC12A1, SLC12A2, SLC12A2-DT, SLC12A3, SLC12A5, SLC12A6, SLC12A8, SLC12A9, SLC12A9-AS1, SLC13A3, SLC13A4, SLC14A1,
SLC14A2, SLC15A2, SLC15A3, SLC15A4, SLC15A5, SLC16A1, SLC16A10, SLC16A12, SLC16A12-AS1, SLC16A13, SLC16A14, SLC16A1P1, SLC16A3, SLC16A4, SLC16A5, SLC16A6, SLC16A7, SLC16A9, SLC17A1, SLC17A2, SLC17A3, SLC17A4, SLC17A5, SLC17A6, SLC17A7,
SLC17A8, SLC18A1, SLC18A2-AS1, SLC18B1, SLC19A1, SLC19A2, SLC19A3, SLC19A4P, SLC1A1, SLC1A2, SLC1A3, SLC1A4, SLC1A5, SLC1A6, SLC1A7, SLC20A1, SLC20A2, SLC22A11, SLC22A12, SLC22A14, SLC22A15, SLC22A17, SLC22A2, SLC22A23, SLC22A24,
SLC22A31, SLC22A4, SLC22A5, SLC22A7, SLC22A9, SLC23A1, SLC23A3, SLC24A1, SLC24A2, SLC24A4, SLC25A1, SLC25A10, SLC25A11, SLC25A12, SLC25A13, SLC25A14, SLC25A15, SLC25A16, SLC25A17, SLC25A18, SLC25A19, SLC25A20, SLC25A21, SLC25A21-AS1, SLC25A23,
SLC25A24, SLC25A25, SLC25A26, SLC25A27, SLC25A28, SLC25A29, SLC25A3, SLC25A30, SLC25A32, SLC25A33, SLC25A35, SLC25A36, SLC25A37, SLC25A38, SLC25A39, SLC25A4, SLC25A40, SLC25A42, SLC25A43, SLC25A44, SLC25A45, SLC25A46, SLC25A48, SLC25A48-AS1, SLC25A5,
SLC25A5-AS1, SLC25A51, SLC25A51P2, SLC25A51P4, SLC25A53, SLC25A5P5, SLC25A6, SLC25A6P3, SLC25A6P4, SLC26A1, SLC26A10P, SLC26A11, SLC26A2, SLC26A4, SLC26A5, SLC26A6, SLC26A7, SLC26A8, SLC26A9, SLC27A1, SLC27A2, SLC27A3, SLC27A4, SLC27A5, SLC27A6,
SLC28A2, SLC28A2-AS1, SLC28A3, SLC28A3-AS1, SLC29A1, SLC29A2, SLC29A3, SLC2A1, SLC2A1-DT, SLC2A11, SLC2A12, SLC2A13, SLC2A13P1, SLC2A14, SLC2A2, SLC2A3, SLC2A4, SLC2A4RG, SLC2A5, SLC2A7, SLC2A9, SLC2A9-AS1, SLC2AXP1, SLC30A10, SLC30A5,
SLC30A6, SLC30A6-DT, SLC30A7, SLC30A9, SLC31A1, SLC31A2, SLC33A1, SLC33A2, SLC34A1, SLC34A2, SLC35A1, SLC35A2, SLC35A3, SLC35A4, SLC35A5, SLC35B1, SLC35B2, SLC35B4, SLC35C1, SLC35D1, SLC35D2, SLC35D4, SLC35E1, SLC35E2B, SLC35E3,
SLC35E4, SLC35F2, SLC35F3, SLC35F5, SLC35G1, SLC35G2, SLC35H1, SLC36A1, SLC36A3, SLC36A4, SLC37A1, SLC37A2, SLC37A3, SLC37A4, SLC38A1, SLC38A10, SLC38A11, SLC38A12, SLC38A2, SLC38A2-AS1, SLC38A4, SLC38A4-AS1, SLC38A5, SLC38A6, SLC38A7,
SLC38A9, SLC39A1, SLC39A10, SLC39A11, SLC39A12, SLC39A12-AS1, SLC39A13, SLC39A14, SLC39A3, SLC39A4, SLC39A6, SLC39A7, SLC39A8, SLC39A9, SLC3A1, SLC3A2, SLC40A1, SLC41A1, SLC41A2, SLC41A3, SLC41A3-AS1, SLC43A1, SLC43A3, SLC44A1, SLC44A2,
SLC44A3, SLC44A3-AS1, SLC44A4, SLC45A1, SLC45A2, SLC45A3, SLC45A4, SLC46A1, SLC46A3, SLC47A1, SLC47A1P1, SLC47A2, SLC48A1, SLC49A3, SLC49A4, SLC4A1, SLC4A10, SLC4A11, SLC4A1AP, SLC4A2, SLC4A3, SLC4A4, SLC4A5, SLC4A7, SLC4A8,
SLC4A8-AS1, SLC4A9, SLC50A1, SLC51A, SLC51B, SLC52A2, SLC52A3, SLC5A1, SLC5A11, SLC5A12, SLC5A2, SLC5A3, SLC5A4-AS1, SLC5A6, SLC5A7, SLC5A8, SLC5A9, SLC60A1, SLC60A2, SLC60A2-DT, SLC60A2P1, SLC61A1, SLC66A1, SLC66A2, SLC66A3,
SLC67A1, SLC67A2, SLC68A1, SLC6A1-AS1, SLC6A11, SLC6A12, SLC6A13, SLC6A14, SLC6A15, SLC6A16, SLC6A20, SLC6A3, SLC6A5, SLC6A6, SLC6A8, SLC6A9, SLC71A1, SLC71A2, SLC71A3P, SLC75A1, SLC7A1, SLC7A11, SLC7A11-AS1, SLC7A13, SLC7A14,
SLC7A15P, SLC7A2, SLC7A5, SLC7A5P1, SLC7A6, SLC7A6OS, SLC7A7, SLC7A8, SLC8A1, SLC8A2, SLC8A3, SLC8B1, SLC9A1, SLC9A2, SLC9A3P3, SLC9A4, SLC9A5, SLC9A6, SLC9A7, SLC9A8, SLC9A9, SLC9B1, SLC9B1P2, SLC9B2, SLC9C1,
SLC9C2, SLC9D1, SLCO1A2, SLCO1B3, SLCO2A1, SLCO2B1, SLCO3A1, SLCO4C1, SLCO5A1, SLCO5A1-AS1, SLCO6A1, SLEAR, SLED1, SLF1, SLF2, SLFN11, SLFN12, SLFN12L, SLFN13, SLFN5, SLFNL1, SLFNL1-AS1, SLIRP, SLIRP-OT1, SLIT1,
SLIT1-AS1, SLIT2, SLIT2-IT1, SLIT3, SLITRK1, SLITRK2, SLITRK3, SLK, SLMAP, SLN, SLPI, SLTM, SLU7, SLX4, SLX4IP, SLX9, SMAD1, SMAD1-AS1, SMAD1-AS2, SMAD2, SMAD3, SMAD3-AS1, SMAD4, SMAD5, SMAD5-AS1,
SMAD6, SMAD7, SMAD9, SMAGP, SMAP1, SMAP2, SMARCA2, SMARCA4, SMARCA5, SMARCAD1, SMARCAD1-DT, SMARCAL1, SMARCC1, SMARCC2, SMARCD1, SMARCD2, SMARCD3, SMARCE1P1, SMC1A, SMC1B, SMC2, SMC3, SMC4, SMC5, SMC6,
SMCHD1, SMCO2, SMCO3, SMCO4, SMCR2, SMCR5, SMCR8, SMDT1, SMG1, SMG1P1, SMG1P3, SMG1P5, SMG5, SMG6, SMG7, SMG7-AS1, SMG8, SMG9, SMIM10, SMIM10L1, SMIM12, SMIM13, SMIM14, SMIM14-DT, SMIM15,
SMIM18, SMIM19, SMIM2-AS1, SMIM20, SMIM26, SMIM28, SMIM29-AS1, SMIM30, SMIM36, SMIM47, SMIM5, SMIM7, SMIM9, SMKR1, SMOC1, SMOX, SMPD1, SMPD2, SMPD3, SMPD4, SMPD4BP, SMPD4P1, SMPDL3B, SMR3B, SMS,
SMTN, SMU1, SMUG1, SMURF1, SMURF2, SMYD2, SMYD3, SMYD3-AS1, SMYD4, SMYD5, SNAI1, SNAI2, SNAI3-AS1, SNAP23, SNAP25, SNAP25-AS1, SNAP29, SNAP47, SNAP91, SNAPC1, SNAPC2, SNAPC3, SNAPC4, SNAPC5, SNAPC5P1,
SNAPIN, SNCAIP, SNCAIP-AS2, SNCAIP-AS3, SNCB, SNCG, SND1, SNED1, SNF8, SNHG1, SNHG10, SNHG11, SNHG12, SNHG15, SNHG16, SNHG17, SNHG19, SNHG20, SNHG21, SNHG25, SNHG26, SNHG28, SNHG29, SNHG3, SNHG31,
SNHG32, SNHG33, SNHG35, SNHG4, SNHG5, SNHG7, SNHG8, SNIP1, SNORA1, SNORA13, SNORA14A, SNORA14B, SNORA16A, SNORA16B, SNORA17A, SNORA18, SNORA20B, SNORA21, SNORA22B, SNORA23, SNORA24, SNORA25, SNORA25B, SNORA26, SNORA29,
SNORA2B, SNORA32, SNORA33, SNORA35B, SNORA36C, SNORA37, SNORA38, SNORA3A, SNORA40B, SNORA40C, SNORA41, SNORA44, SNORA48B, SNORA50B, SNORA50C, SNORA51, SNORA52, SNORA54, SNORA55, SNORA57, SNORA6, SNORA60, SNORA61, SNORA62, SNORA63,
SNORA63B, SNORA63D, SNORA64, SNORA65, SNORA66, SNORA68, SNORA70B, SNORA70C, SNORA70E, SNORA70F, SNORA70G, SNORA70I, SNORA71D, SNORA72, SNORA73A, SNORA74D, SNORA75, SNORA77, SNORA78, SNORA8, SNORA80B, SNORA80D, SNORA84, SNORC, SNORD100,
SNORD101, SNORD104, SNORD105, SNORD107, SNORD11, SNORD111, SNORD113-1, SNORD113-2, SNORD113-5, SNORD113-6, SNORD113-7, SNORD114-1, SNORD114-10, SNORD114-12, SNORD114-14, SNORD114-15, SNORD114-16, SNORD114-17, SNORD114-18, SNORD114-19, SNORD114-2, SNORD114-20, SNORD114-21, SNORD114-22, SNORD114-23,
SNORD114-26, SNORD114-31, SNORD114-6, SNORD114-9, SNORD115-1, SNORD115-22, SNORD115-27, SNORD115-35, SNORD115-46, SNORD115-48, SNORD116-2, SNORD116-26, SNORD116-28, SNORD116-4, SNORD116-5, SNORD116-6, SNORD118, SNORD11B, SNORD125, SNORD127, SNORD12B, SNORD12C, SNORD13, SNORD13E, SNORD13P1,
SNORD13P3, SNORD14, SNORD14A, SNORD15A, SNORD16, SNORD17, SNORD18A, SNORD18B, SNORD19, SNORD19C, SNORD1B, SNORD2, SNORD20, SNORD21, SNORD25, SNORD26, SNORD27, SNORD28, SNORD29, SNORD32A, SNORD36C, SNORD38A, SNORD3J, SNORD41, SNORD42A,
SNORD42B, SNORD43, SNORD45A, SNORD45B, SNORD45C, SNORD46, SNORD48, SNORD49A, SNORD4B, SNORD5, SNORD50B, SNORD52, SNORD53, SNORD53B, SNORD54, SNORD55, SNORD56B, SNORD58B, SNORD59A, SNORD6, SNORD60, SNORD61, SNORD63, SNORD63B, SNORD64,
SNORD65, SNORD65B, SNORD65C, SNORD67, SNORD69, SNORD7, SNORD70, SNORD70B, SNORD72, SNORD74B, SNORD77B, SNORD83B, SNORD84, SNORD87, SNORD9, SNORD93, SNORD95, SNORD97, SNORD98, SNPH, SNRK, SNRNP200, SNRNP25, SNRNP27, SNRNP35,
SNRNP40, SNRNP48, SNRNP70, SNRPA, SNRPA1, SNRPA1-DT, SNRPB, SNRPB2, SNRPC, SNRPCP10, SNRPCP11, SNRPCP16, SNRPCP7, SNRPD1, SNRPD2, SNRPD3, SNRPE, SNRPEP8, SNRPEP9, SNRPF, SNRPF-DT, SNRPFP3, SNRPG, SNRPGP20, SNRPN,
SNTB1, SNTB2, SNTG1, SNTG2, SNU13, SNUPN, SNURF, SNW1, SNX1, SNX10, SNX10-AS1, SNX11, SNX12, SNX13, SNX14, SNX15, SNX16, SNX17, SNX18, SNX19, SNX2, SNX20, SNX21, SNX24, SNX25,
SNX25P1, SNX27, SNX29, SNX29P2, SNX2P1, SNX3, SNX30, SNX30-DT, SNX31, SNX33, SNX4, SNX5, SNX6, SNX7, SNX8, SNX9, SNX9-AS1, SOAT1, SOAT2, SOCS2, SOCS2-AS1, SOCS3, SOCS3-DT, SOCS4, SOCS5,
SOCS5P1, SOCS6, SOCS7, SOD1, SOD1P2, SOD2, SOFU1, SON, SORBS1, SORBS2, SORBS2-AS1, SORBS2-AS2, SORBS3, SORCS1, SORD, SORD2P, SORL1, SORL1-AS1, SORT1, SOS1, SOS2, SOST, SOSTDC1, SOWAHB, SOWAHC,
SOWAHD, SOX1-OT, SOX12, SOX13, SOX17, SOX2-OT, SOX30, SOX4, SOX5, SOX5-AS1, SOX6, SOX9, SOX9-AS1, SP1, SP100, SP110, SP140, SP140L, SP2, SP3, SP4, SP5, SP6, SP7, SP8,
SPA17, SPACA1, SPACA3, SPACA5, SPACA6, SPACA7, SPACA9, SPAG1, SPAG16, SPAG17, SPAG4, SPAG5, SPAG6, SPAG7, SPAG9, SPAM1, SPANXN2, SPARC, SPARCL1, SPART, SPART-AS1, SPAST, SPATA1, SPATA12, SPATA13,
SPATA17, SPATA18, SPATA19, SPATA2, SPATA20, SPATA22, SPATA24, SPATA2L, SPATA2P1, SPATA3, SPATA31E1, SPATA31F3, SPATA31G1, SPATA31H1, SPATA33, SPATA4, SPATA41, SPATA45, SPATA6, SPATA7, SPATA9, SPATC1, SPATC1L, SPATS1, SPATS2,
SPATS2L, SPC24, SPC25, SPCS1, SPCS2, SPCS3, SPDEF, SPDL1, SPDYA, SPDYC, SPDYE21, SPDYE4, SPECC1, SPECC1-DT, SPECC1L, SPECC1L-ADORA2A, SPECC1P2, SPEF1, SPEF2, SPEG, SPEM2, SPEN, SPESP1, SPG11, SPG21,
SPHAR, SPHK1, SPHK2, SPI1, SPIB, SPICE1, SPICP3, SPICP4, SPIDR, SPIN1, SPIN3, SPIN4, SPINK13, SPINK2, SPINK5, SPINK9, SPINT1, SPINT1-AS1, SPINT2, SPINT4, SPIRE1, SPIRE2, SPMAP2L, SPMIP10, SPMIP2,
SPMIP3P1, SPMIP4, SPMIP6, SPMIP8, SPN, SPNS1, SPNS3, SPO11, SPOCD1, SPOCK1, SPOCK2, SPOCK3, SPON2, SPOP, SPOPL, SPOUT1, SPP1, SPPL2A, SPPL2B, SPPL3, SPR, SPRED1, SPRED2, SPRING1, SPRR1B,
SPRR2A, SPRR2D, SPRR2E, SPRR2G, SPRTN, SPRY1, SPRY2, SPRY4, SPRYD3, SPRYD4, SPRYD7, SPRYD7P1, SPSB3, SPTA1, SPTAN1, SPTB, SPTBN1, SPTBN2, SPTBN4, SPTBN5, SPTLC1, SPTLC1P1, SPTLC1P3, SPTLC2, SPTSSB,
SPTY2D1, SPX, SQLE, SQLE-DT, SQOR, SQSTM1, SRA1, SRBD1, SRC, SRCAP, SRCAP-AS1, SRCIN1, SRD5A1, SRD5A3, SRD5A3-AS1, SREBF1, SREBF2, SREK1, SREK1IP1, SREK1IP1P2, SRF, SRFBP1, SRGAP1, SRGAP2, SRGAP2B,
SRGAP2C, SRGAP3, SRGAP3-AS3, SRGN, SRI, SRM, SRP14, SRP14-DT, SRP14P3, SRP14P4, SRP19, SRP54, SRP68, SRP72, SRP72P1, SRP72P2, SRP9, SRPK1, SRPK2, SRPK2P1, SRPK3, SRPRA, SRPRB, SRPX, SRPX2,
SRR, SRRD, SRRM1, SRRM2, SRRM2-AS1, SRRM3, SRRM5, SRRT, SRSF1, SRSF10, SRSF11, SRSF2, SRSF2P1, SRSF3, SRSF4, SRSF5, SRSF6, SRSF7, SRSF8, SRSF9, SRXN1, SS18, SS18L1, SS18L2, SS18L2P2,
SSB, SSBL6P, SSBP1, SSBP2, SSBP3, SSBP3-AS1, SSBP3P5, SSBP4, SSC4D, SSC5D, SSH1, SSH2, SSH3, SSMEM1, SSNA1, SSPN, SSPN-AS1, SSR1, SSR1P2, SSR2, SSR3, SSR4P1, SSRP1, SSTR1, SSTR3,
SSTR5, SSTR5-AS1, SSU72, SSU72-AS1, SSU72L6, SSUH2, SSX2IP, SSX3, SSX5, SSX7, SSX9P, ST13, ST13P15, ST13P4, ST13P9, ST18, ST18-AS3, ST20, ST20-MTHFS, ST3GAL1, ST3GAL2, ST3GAL3, ST3GAL4, ST3GAL5, ST3GAL6,
ST6GAL1, ST6GAL2, ST6GALNAC1, ST6GALNAC2, ST6GALNAC3, ST6GALNAC4, ST6GALNAC4P1, ST6GALNAC5, ST6GALNAC6, ST7-AS1, ST7-AS2, ST7-OT4, ST7L, ST8SIA1, ST8SIA3, ST8SIA4, ST8SIA5, ST8SIA6, ST8SIA6-AS1, STAC, STAC3, STAG1, STAG1-DT, STAG2, STAG3,
STAG3L3, STAG3L4, STAG3L5P, STAM, STAM-DT, STAM2, STAMBP, STAP1, STAP2, STAR, STARD10, STARD13, STARD13-AS, STARD3, STARD3NL, STARD4, STARD5, STARD6, STARD7, STARD9, STAT1, STAT2, STAT3, STAT4, STAT4-AS1,
STAT5A, STAT5B, STAT6, STATH, STAU1, STAU2, STAU2-AS1, STC1, STC2, STEAP1, STEAP2, STEAP2-AS1, STEAP3, STEAP4, STEEP1, STIL, STIM1, STIM1-AS1, STIM2, STIM2-AS1, STIMATE, STIMATE-MUSTN1, STING1, STIP1, STK10,
STK11, STK11IP, STK16, STK17A, STK17B, STK24, STK25, STK3, STK31, STK32A, STK32B, STK32C, STK33, STK35, STK36, STK38, STK38L, STK39, STK4, STK4-DT, STK40, STKLD1, STMN1, STMN2, STMN3,
STMND1, STMP1, STN1, STOM, STOML1, STOML2, STOML3, STON1-GTF2A1L, STON2, STOX2, STPG1, STPG2-AS1, STPG4, STRA6, STRADA, STRADB, STRAP, STRBP, STRC, STRIP1, STRIP2, STRIT1, STRN, STRN3, STRN4,
STS, STSP1, STT3A, STT3A-AS1, STT3B, STUB1, STUB1-DT, STUM, STX10, STX11, STX12, STX16, STX16-NPEPL1, STX17, STX18, STX18-AS1, STX18P1, STX19, STX1A, STX2, STX3, STX4, STX5, STX5-DT, STX6,
STX7, STX8, STXBP1, STXBP2, STXBP3, STXBP4, STXBP5, STXBP5-AS1, STXBP5L, STXBP6, STYK1, STYX, STYXL1, SUB1, SUCLA2, SUCLA2-AS1, SUCLG1, SUCNR1, SUCO, SUDS3, SUFU, SUGCT, SUGCT-AS1, SUGP1, SUGP2,
SUGT1, SUGT1-DT, SUGT1P1, SUGT1P3, SUGT1P4-STRA6LP, SUGT1P4-STRA6LP-CCDC180, SULF1, SULF2, SULT1A1, SULT1A2, SULT1B1, SULT1C2, SULT1C3, SULT1C4, SULT1C5P, SULT1E1, SULT2A1, SULT2B1, SULT6B1, SUMF2, SUMO1, SUMO2, SUMO2P19, SUMO2P5, SUMO3,
SUN1, SUN2, SUN3, SUN5, SUOX, SUPT16H, SUPT16HP1, SUPT20H, SUPT20HL1, SUPT3H, SUPT4H1, SUPT5H, SUPT6H, SUPT7L, SUPV3L1, SURF1, SURF2, SURF4, SURF6, SUSD1, SUSD2, SUSD3, SUSD4, SUSD6, SUV39H2,
SUZ12, SV2A, SV2B, SVBP, SVEP1, SVIL, SVIP, SVOPL, SWAP70, SWI5, SWT1, SYAP1, SYBU, SYCE1, SYCE1L, SYCE2, SYCE3, SYCN, SYCP1, SYCP2, SYCP2L, SYCP3, SYDE1, SYDE2, SYF2,
SYF2P1, SYK, SYMPK, SYN1, SYN2, SYN3, SYNC, SYNCRIP, SYNDIG1, SYNE1, SYNE1-AS1, SYNE2, SYNE3, SYNE3-AS1, SYNGAP1, SYNGR1, SYNGR2, SYNGR3, SYNGR4, SYNJ1, SYNJ2, SYNJ2BP, SYNJ2BP-COX16, SYNM, SYNPO,
SYNPO2, SYNPR, SYNRG, SYP, SYPL1, SYS1, SYS1-DBNDD2, SYT1, SYT10, SYT11, SYT12, SYT13, SYT14, SYT16, SYT17, SYT2, SYT4, SYT5, SYT7, SYT8, SYT9, SYT9-AS1, SYTL1, SYTL2, SYTL3,
SYTL4, SYTL5, SYVN1, SZRD1, SZT2, TAAR3P, TAAR6, TAAR8, TAB1, TAB2, TAB3, TAC1, TAC3, TAC4, TACC1, TACC2, TACC3, TACO1, TACR1-AS1, TACR2, TACSTD2, TADA1, TADA2A, TADA2B, TADA3,
TAF1, TAF10, TAF11, TAF11L12, TAF12, TAF13, TAF15, TAF1A, TAF1A-AS1, TAF1B, TAF1C, TAF1D, TAF2, TAF3, TAF4, TAF4B, TAF5, TAF5L, TAF6L, TAF7, TAF7L, TAF8, TAF9, TAF9B, TAF9BP2,
TAFA1, TAFA2, TAFA5, TAFAZZIN, TAGAP, TAGAP-AS1, TAGLN2, TAL1, TALDO1, TAMALIN, TAMM41, TANC1, TANC2, TANGO2, TANGO6, TANK, TAOK1, TAOK2, TAOK3, TAP1, TAP2, TAPBP, TAPBPL, TAPT1, TARBP1
